# Fatty Acid iModulon

Organism: Escherichia coli K-12 MG1655
Source: iModulonDB, dataset precise1k
Method: independent component analysis of an RNA expression compendium
Expression variance explained: 0.27%

Member genes:
- fadE (b0221): acyl-CoA dehydrogenase [Lipid transport and metabolism]
- fadR (b1187): DNA-binding transcriptional dual regulator FadR [Transcription]
- fadJ (b2341): 3-hydroxyacyl-CoA dehydrogenase FadJ [Lipid transport and metabolism]
- fadI (b2342): 3-ketoacyl-CoA thiolase FadI [Lipid transport and metabolism]
- fadH (b3081): 2,4-dienoyl-CoA reductase [Energy production and conversion]
- fadA (b3845): 3-ketoacyl-CoA thiolase [Lipid transport and metabolism]
- fadB (b3846): dodecenoyl-CoA delta-isomerase, enoyl-CoA hydratase, 3-hydroxybutyryl-CoA epimerase, 3-hydroxyacyl-CoA dehydrogenase [Lipid transport and metabolism]

Regulator: FadR
Function: Fatty acid degradation and biosynthesis
Category: Uncharacterized
Overlap with the known regulon: precision 100%, recall 32%
